synaptic signaling
Gallus gallus, Gene Ontology annotations

Cell-cell signaling to, from or within a synapse.

Identifier: GO:0099536
Parent terms: is a cell-cell signaling
Child terms with annotated genes: postsynaptic signal transduction (30); synaptic signaling by nitric oxide (2); trans-synaptic signaling (194); synaptic signaling via neuropeptide (3); signal release from synapse (40)
Aspect: biological process
Evidence codes: IBA biological aspect of ancestor; IEA electronic annotation; ISS sequence or structural similarity

Genes annotated directly (4):
- CALB2 (calbindin 2): involved in, ISS
- GRM1 (glutamate metabotropic receptor 1): involved in, IEA
- CHRM5 (cholinergic receptor muscarinic 5): involved in, IEA
- RAB3GAP2 (RAB3 GTPase activating non-catalytic protein subunit 2): involved in, IBA

Further genes annotated to more specific terms (205):
A0A8V0X654, A0A8V0Y343, A0A8V0Y409, A0A8V0YJG8, A0A8V0ZX27, A0A8V1AB59, ADORA2A, AGRN, APBA1, APBA2, APBA3, BEGAIN, BEST1, C1QL1, C1QL2, C1QL3, C1QTNF3, CACNA1E, CACNB2, CACNB4, CADM1, CADPS, CADPS2, CBLN1, CBLN2,
CBLN3, CEP89, CHAT, CHRM2, CHRM3, CHRM4, CHRNA1, CHRNA10, CHRNA2, CHRNA3, CHRNA4, CHRNA5, CHRNA6, CHRNA7, CHRNA8, CHRNA9, CHRNB1, CHRNB2, CHRNB3, CHRNB4, CHRND, CHRNG, CNIH2, CNR2, CPLX1,
CPLX2, CPLX3, CPLX4, CRHBP, DAGLA, DLG1, DLG2, DLG3, DOC2B, DRD1, DRD2, DRD3, DRD4, EEA1, ELFN1, ELFN2, EXOC4, FCHSD1, FCHSD2, FGF22, GABRA1, GABRA3, GABRA4, GABRA5, GABRA6,
GABRB2, GABRB3, GABRD, GABRE, GABRG1, GABRG2, GABRP, GABRQ, GABRR1, GABRR2, GABRR3, GLRA1, GLRA2, GLRA3, GLRB, GPIHBP1, GRIA1, GRIA2, GRIA4, GRID2, GRIK1, GRIK3, GRIK4, GRIN1, GRIN2A,
GRIN2B, GRIN2C, GRIN3A, GRIN3B, GRM7, GUCY1A3, HAPLN4, HRH1, HRH3, HRH4, HTR1B, HTR1D, HTR1E, HTR1F, HTR4, HTR5A, HTR6, HTR7L, IGSF11, IL1RAP, INSYN1, INSYN2A, ITPR1, KBP, KPNA1,
LIN7C, LOC101747868, LOC107050760, LOC415414, LOC422929, LOC427545, LOC428525, LOC428967, LOC769223, LRRK2, LYPD1, LYPD2, NAPB, NOS1, NOTCH1, NPR2, NPY, NR3C1, NTRK2, OPRL1, OTOF, P2RX1, P2RX2, P2RX3, P2RX4,
P2RX5, P2RX6, P2RX7, PARK7, PDLIM4, PDZD11, PLAT, PLCB1, PMCH, PNOC, PRKCB, PRR7, PTPRD, PTPRS, PVALB, RAB3A, RAPSN, RIC3, RIMS1, RIMS2, RIMS3, RIMS4, RPH3A, RPH3AL, SLC17A8,
SLC18A3, SLC5A7, SLC6A2, SNAP25, SNAP29, SNCB, SNCG, SPG11, STX11, STX19, STX1A, STXBP1, SV2A, SV2B, SV2C, SYN2, SYN3, SYT1, SYT10, SYT11, SYT13, SYT4, SYT6, SYT7, SYT8,
SYT9, TH, THL, UNC13A, VPS54
